Organism: Rattus norvegicus
Source: TISSUES (Jensen lab), knowledge channel; confidence from 1 to 5
Aspect: BrendaTissueOBO

Genes annotated directly (1):
- Lgals5 (galectin 5): confidence 4, UniProtKB-RC

Term: reticulocyte
An immature red blood cell that appears especially during regeneration of lost blood and has a fine basophilic reticulum formed of ribosomal remains.
Identifier: BTO:0001173
Parent terms: is a erythrocyte; is a marrow cell
